attachment of meiotic spindle microtubules to meiosis II kinetochore
Candida albicans SC5314, Gene Ontology annotations

The cellular process in which spindle microtubules become physically associated with the proteins making up the kinetochore complex in meiosis II. During meiosis II sister kinetochores are situated facing opposite spindle poles and bipolar attachment of the sister chromosomes to the spindle occurs.

Identifier: GO:0051456
Parent terms: is a attachment of meiotic spindle microtubules to kinetochore; part of meiotic metaphase II chromosome alignment
Aspect: biological process
Evidence codes: IEA electronic annotation

Genes annotated directly (1):
- PDS5 (Pds5p): acts upstream of or within, IEA
